Organism: Homo sapiens
Source: Harmonizome dataset Reactome Pathways 2014
Set type: pathway

Genes (7):
ANK1, CNTN1, CNTNAP1, DCX, NFASC, NRCAM, SDCBP

Gene list: Neurofascin interactions
Link: http://www.reactome.org/PathwayBrowser/#/R-HSA-447043
